Organism: Homo sapiens
Source: MSigDB 2026.2.Hs, GO biological process

Members (7):
CAPN1, APP, NLGN1, MEF2C, NRXN1, RASD1, DLG4

Gene list: GOBP_NMDA_SELECTIVE_GLUTAMATE_RECEPTOR_SIGNALING_PATHWAY
NMDA selective glutamate receptor signaling pathway
Exact source: GO:0098989
